Mitochondrially encoded ribosomal RNAs (MT-RNR)
Homo sapiens, HGNC gene groups

Identifier: HGNC group 1378
Parent terms: subgroup of Ribosomal RNAs; subgroup of Mitochondrially encoded RNAs

Members (2):
- MT-RNR1 (mitochondrially encoded 12S RNA)
- MT-RNR2 (mitochondrially encoded 16S RNA)
